Gene set: Hippocampal Neuron Degeneration MP:0000811
Species: Mus musculus
Database: Enrichr library MGI Mammalian Phenotype Level 4 2024
Set type: genes associated with a phenotype
Resource: http://www.informatics.jax.org/

Genes (19):
Ppt1, Inpp4a, Prkn, Cav1, Clcn7, Bmi1, Mrpl3, Clcn3, Abcb1b, Il33, Hpca, Fshr, Ctsd, Stambp, Pycr2, Gria2, Slc12a6, Epm2a, Folh1
